Organism: Homo sapiens
Source: Harmonizome dataset GO Molecular Function Annotations 2023
Set type: molecular function
Association: gene-molecular function associations from curated gene annotations
Measurement: association by literature curation

Genes (14):
HR JMJD1C KDM1A KDM3A KDM3B KDM4A KDM4B KDM4C KDM4D KDM4E KDM7A LOC100129053 PHF1 PHF8

Gene list: histone H3K9 demethylase activity
Catalysis of the reaction: histone H3 N6-methyl-L-lysine (position 9) + alpha-ketoglutarate + O2 = succinate + CO2 + formaldehyde + lysine. This reaction is the removal of a methyl group from lysine at position 9 of the histone H3 protein. (Gene Ontology, GO_0032454)
Link: http://amigo.geneontology.org/amigo/term/GO:0032454
